# RNA polymerase I cis-regulatory region sequence-specific DNA binding

Organism: Gallus gallus
Source: Gene Ontology annotations
Aspect: molecular function
Evidence codes: IEA electronic annotation

Binding to a specific upstream regulatory DNA sequence (transcription factor recognition sequence or binding site) located in cis relative to the transcription start site (i.e., on the same strand of DNA) of a gene transcribed by RNA polymerase I. RNA polymerase I elements are referred to either enhancers or upstream control element (UCE, or alternately referred to as the upstream element).

Genes annotated directly (1):
- UBTF (upstream binding transcription factor, RNA polymerase I): enables, IEA

Identifier: GO:0001165
Parent terms: is a RNA polymerase I transcription regulatory region sequence-specific DNA binding
